# PORETTI-BOLTSHAUSER SYNDROME

Organism: Homo sapiens
Source: Rat Genome Database disease ontology annotations
Evidence codes: IAGP association of genotype and phenotype

An autosomal recessive disorder characterized by cerebellar dysplasia, cerebellar vermis hypoplasia, cerebellar cysts in most patients, high myopia, variable retinal dystrophy, and eye movement abnormalities. (OMIM)

Genes annotated directly (1):
- LAMA1 (laminin subunit alpha 1): IAGP from OMIM; IAGP from ClinVar PMID:16199547; IAGP from ClinVar PMID:25105227; 2 more

Identifier: DOID:9008073
Synonyms: ATAXIA - INTELLECTUAL DISABILITY - OCULOMOTOR APRAXIA - CEREBELLAR CYSTS SYNDROME; LAMA1-RELATED CONDITION; LAMA1-RELATED DISORDERS; PTBHS
Parent terms: is a syndrome; is a cerebellar disease; is a Hereditary Eye Diseases
